# PGR (progesterone receptor)

Organism: Homo sapiens
Source: ChEA3 tissue library, urinary
Content: genes co-expressed with the factor in samples of this tissue

Co-expressed genes (300):
SCGB2A2, SCGB2A1, SCGB1D4, ESR1, AQP5, BEX5, LEFTY1, CPLX2, ELAPOR1, RP11-790I12.6, SPDEF, ZNF773, HHATL, GLYATL2, SOHLH1, RP11-1267H10.4, RP11-793H4.1, NXF3, AC073135.4, CAMP, DTNA, FOXA2, RP11-704M14.2, WIF1, UGT2B11,
CPLX3, MROH2A, TFF3, SLC1A2, RPL13AP17, LMAN1L, FAM181A, DNM1P51, ZPR1P1, SOX17, ERVK3-1, THBS4, RPL23AP87, AC007136.1, ADAM7, ADRA1A, CCNA1, GRM5, RP5-1025A1.2, RP11-618I10.3, DMBT1, HTR2A, TCP11X3P, UGT1A6, RGS8,
LILRB5, TSGA13, SCGB1D1, RFX4, RYR3, FAM153B, STEAP4, ZNF831, CC2D2B, AC005154.7, OTOA, RP1-274L7.4, RP11-726G1.1, STX18, TPTEP1, FAM90A24, INSL6, PROSER1, LRTM3, WHAMMP3, ACSL6, ADH1A, HMCN2, EYA2, FAM231D,
TANGO2, GOLGA8R, APOBEC1, RP11-381O7.3, KCNN3, ZC3H12B, RP11-468N14.1, RP11-308D16.2, VIPR2, AMY1A, FAM90A12, C4orf50, VSTM4, PRPH, DUSP19, AC108938.5, IRF5P1, RAB44, SVIL2P, DISC1, SNUPN, ADGRD1, SENP8, AMBP, DPY19L2P2,
RSU1P2, SMIM31, GNB5, FILIP1, RP11-153M7.3, SRD5A2, CCDC146, IHH, ZNF705A, SHISA6, RRN3P2, ACYP2, REG3A, CA5B, RP13-644M16.4, OBP2B, RP11-468N14.7, XKR4, PIK3R6, POLR1HASP, BCRP2, ZC3H10, RBFOX1, CSPG4P11, DCDC1,
RP11-113D6.10, FAM91A3P, PKD2L2, SSPN, CTC-344H19.6, ADAMTS7P4, GPR55, HSD17B13, ITIH4, TPTE2P2, RSU1P3, ENTPD1, ZNF596, STPG4, SERTM2, PGA4, TBC1D26, AC013461.1, LILRA5, REXO1L8P, FBXL22, FGF14, RP11-353N4.5, HMGN2P46, SEC16B,
CCDC180, GRM3, RP11-903H12.5, FGF10, FAM74A4, UGT2A3, ZNF705EP, CAMK2A, GBGT1, RP11-231C14.6, CEP164P1, CNGA2, MLIP, CHRM1, PHF24, RP11-1277A3.2, RP11-468N14.5, FAM182B, RP11-69H7.2, NRG2, CDR1, ANG, SIGLEC9, SIGLEC16, LINC00680,
POM121L9P, RNASE4, ART4, CADM3, ZFP92, RAI2, UNC79, TRBV27, OR5D17P, RP11-403I13.4, CHMP4A, KIZ, IRAK3, RP11-568K15.1, UHRF2P1, RP11-98L12.2, OR8T1P, TRGV4, MRPL35P3, IRAG1, ATP6AP1L, MKRN3, SYNE3, FBXO24, RP11-15B24.5,
LRRC7, CR392000.1, NBPF1, DEFB109A, RP11-1221G12.2, RP11-15B24.3, ANTXRLP1, C4BPA, BTG1P1, GPAA1P2, C1QTNF9, RP11-404P21.9, AL365273.1, RDH16, RP4-777O23.3, DEFB109B, RP11-506K19.1, Z97634.3, IGSF22, RP11-248C1.3, MYOT, DET1, AC005779.2, AC008132.13, SUGT1,
ABCA9, GPR37L1, PARP4P3, CTC-295J13.3, CTD-2207L17.1, SI, WASHC2EP, XKR9, LMNTD1, RP11-17M15.2, FAM186A, RP13-33H18.1, TRGV5, TRGV2, KRTAP5-11, AC093642.5, IFITM4P, PKD1L3, NUP210P3, GOLGA8M, MISFA, C10orf143, DNAJB13, FMO2, MGAM2,
INHCAP, SKINT1L, AF011889.5, GPR79P, OR52H2P, RP11-153I24.5, HCG27, RP11-303G3.6, RP11-672F9.1, CECR7, RP11-342A23.1, RP11-382B18.5, FAM238A, CSPG4P13, OR4A43P, HSFY2, VXN, RP11-529I21.2, HEATR4, SLC28A2, FAM90A2P, CLVS2, AC152010.1, TTC23, RP11-56P9.10,
RP11-402G3.3, SETMAR, RP11-433C9.3, DRC11L, TSSK1B, RP11-402G3.5, ANKFN1, CD33, RP3-370M22.8, BMS1P21, RPL23AP1, CACNA1C, ADAM20P1, RP11-454P7.3, CSPG4, CSPG4P5, ANKRD20A3P, RP11-848G14.2, AKAP6, BX004987.1, MRPL35P2, CBLL2, ENPP7P1, RP11-574E24.3, NEGR1
